GANAB (Homo sapiens): relations recorded in curated interaction databases

GANAB interacts with AAR2 (BioGRID) [PMID 28515276]; ACBD3 (BioGRID) [PMID 35831314]; ACE2 (BioGRID) [PMID 36057605]; ACLY (BioGRID) [PMID 35831314]; ACOT7 (BioGRID) [PMID 35008187]; ACP3 (BioGRID) [PMID 28675297]; ACP5 (BioGRID) [PMID 27432908]; ACTA1 (BioGRID) [PMID 35831314]; ACTR1A (BioGRID) [PMID 35831314]; ADAMTS4 (BioGRID) [PMID 33961781]; ADRM1 (BioGRID) [PMID 35831314]; AGR2 (BioGRID) [PMID 30575818]; AHCY (IntAct) [PMID 28877994]; AKAP1 (BioGRID) [PMID 34079125]; ANKRD55 (BioGRID) [PMID 31620119]; ARCN1 (BioGRID) [PMID 35831314]; ARF6 (IntAct) [PMID 17353931]; ARHGAP11B (BioGRID) [PMID 32203420]; ARHGAP19 (IntAct/BioGRID) [PMID 32203420]; ARHGAP24 (BioGRID) [PMID 36168627]; ARHGAP36 (BioGRID) [PMID 32203420]; ARHGAP39 (BioGRID) [PMID 32203420]; ARMC5 (BioGRID) [PMID 35687106]; ARMCX3 (BioGRID) [PMID 22863883]; ASB11 (BioGRID) [PMID 24337577].
GANAB interacts with ASB7 (BioGRID) [PMID 24337577]; ATF2 (IntAct/BioGRID) [PMID 22304920]; ATP4A (BioGRID) [PMID 17255364]; ATP6V1B2 (BioGRID) [PMID 22863883]; ATXN3 (BioGRID) [PMID 30455355]; AURKB (BioGRID) [PMID 34133714]; AXL (IntAct/BioGRID) [PMID 35384245]; BAG1 (BioGRID) [PMID 34428256]; BAP1 (BioGRID) [PMID 35446349]; BCL6 (BioGRID) [PMID 35008187]; BGLT3 (BioGRID) [PMID 32347575]; BIRC3 (BioGRID) [PMID 30948266]; BMI1 (IntAct) [PMID 34316702]; BRCA1 (BioGRID) [PMID 26831064]; BRD4 (BioGRID) [PMID 30554943]; BRICD5 (BioGRID) [PMID 33961781]; BTRC (BioGRID) [PMID 37689310]; BUB1B (BioGRID) [PMID 22863883]; CA6 (BioGRID) [PMID 33961781]; CALR (BioGRID) [PMID 22939629]; CALR3 (BioGRID) [PMID 31056421, 34079125]; CALU (BioGRID) [PMID 34079125]; CANX (BioGRID) [PMID 22939629, 35271311]; CCDC88A (IntAct/BioGRID) [PMID 26496610]; CCNA1 (IntAct) [PMID 17353931].
GANAB interacts with CCNF (BioGRID) [PMID 36114006]; CCNH (IntAct/BioGRID) [PMID 21988832]; CCT2 (IntAct/BioGRID) [PMID 28514442, 33961781]; CCT3 (IntAct/BioGRID) [PMID 28514442, 33961781]; CCT4 (IntAct/BioGRID) [PMID 28514442, 33961781]; CCT5 (IntAct/BioGRID) [PMID 28514442]; CCT6A (IntAct/BioGRID) [PMID 28514442]; CD274 (BioGRID) [PMID 32941674]; CD74 (IntAct/BioGRID) [PMID 30833792]; CDC34 (BioGRID) [PMID 29564676]; CDC42 (BioGRID) [PMID 31871319]; CDK2 (BioGRID) [PMID 21319273]; CDK7 (BioGRID) [PMID 36042349]; CDK9 (BioGRID) [PMID 27684187]; CFTR (IntAct/BioGRID) [PMID 26618866, 29924966, 36012204]; CHD4 (BioGRID) [PMID 35831314]; CHMP4C (BioGRID) [PMID 31586073]; CIT (BioGRID) [PMID 31586073]; CLN3 (IntAct/BioGRID) [PMID 20562859]; CLN5 (BioGRID) [PMID 23464991]; CNTRL (IntAct/BioGRID) [PMID 26638075]; COL1A1 (IntAct) [PMID 26848503]; COLGALT1 (BioGRID) [PMID 35831314]; COPA (BioGRID) [PMID 35271311]; COPB2 (BioGRID) [PMID 35831314].
GANAB interacts with COPE (BioGRID) [PMID 35271311]; COX15 (IntAct/BioGRID) [PMID 29128334]; COX4I1 (BioGRID) [PMID 34079125]; CREB3L4 (IntAct/BioGRID) [PMID 21988832]; CRIPTO (BioGRID) [PMID 33961781]; CRLF1 (BioGRID) [PMID 33961781]; CSDE1 (BioGRID) [PMID 22863883]; CSNK2A1 (BioGRID) [PMID 24486797]; CST11 (BioGRID) [PMID 33961781]; CTNNB1 (BioGRID) [PMID 27684187]; CTSB (BioGRID) [PMID 34709727]; CTSL (BioGRID) [PMID 34709727]; CTSS (BioGRID) [PMID 34709727]; CTTN (IntAct) [PMID 28877994]; CTTNBP2NL (BioGRID) [PMID 35831314]; CUL3 (BioGRID) [PMID 35563538]; CUL4B (BioGRID) [PMID 34026424]; CUL7 (BioGRID) [PMID 24711643]; CUTC (BioGRID) [PMID 22863883]; DBNL (BioGRID) [PMID 35831314]; DCTN1 (BioGRID) [PMID 35831314]; DCTN4 (BioGRID) [PMID 35831314]; DEK (BioGRID) [PMID 22863883]; DERL1 (BioGRID) [PMID 28137758]; DNAJB11 (BioGRID) [PMID 33957083].
GANAB interacts with DNAJB12 (BioGRID) [PMID 33957083]; DNAJB14 (BioGRID) [PMID 33957083]; DNAJB9 (BioGRID) [PMID 33957083]; DNAJC1 (BioGRID) [PMID 33957083]; DNAJC10 (BioGRID) [PMID 33957083]; DNAJC16 (BioGRID) [PMID 33957083]; DNAJC18 (BioGRID) [PMID 33957083]; DNAJC25 (BioGRID) [PMID 33957083]; DNAJC3 (BioGRID) [PMID 33957083]; DNAJC30 (BioGRID) [PMID 33957083]; DNASE1L1 (BioGRID) [PMID 33961781]; DNM1L (IntAct/BioGRID) [PMID 29128334]; DPP4 (BioGRID) [PMID 34709727]; DSP (BioGRID) [PMID 35831314]; DTX3 (BioGRID) [PMID 33403043]; DUSP19 (BioGRID) [PMID 28675297]; DUSP21 (IntAct/BioGRID) [PMID 27432908, 28330616]; DUSP22 (BioGRID) [PMID 28675297]; DUSP23 (BioGRID) [PMID 28675297]; DUSP26 (BioGRID) [PMID 28675297]; DUSP28 (BioGRID) [PMID 28675297]; E2F4 (BioGRID) [PMID 35253629]; EDEM3 (BioGRID) [PMID 28366632]; EFNA2 (BioGRID) [PMID 33961781]; EGLN3 (BioGRID) [PMID 26972000].
GANAB interacts with EIF6 (IntAct) [PMID 17353931]; ELF3 (IntAct/BioGRID) [PMID 17353931]; EMC1 (BioGRID) [PMID 27342126]; EMC2 (BioGRID) [PMID 27342126]; EP300 (BioGRID) [PMID 33742100]; EPHA10 (IntAct/BioGRID) [PMID 35384245]; ERN2 (IntAct/BioGRID) [PMID 32707033]; ESR2 (BioGRID) [PMID 29509190]; EZH2 (BioGRID) [PMID 36517590]; FAM20C (BioGRID) [PMID 32149426]; FANCD2 (BioGRID) [PMID 31180492]; FARSB (BioGRID) [PMID 22863883]; FBXO6 (BioGRID) [PMID 22268729]; FBXW7 (BioGRID) [PMID 33658012]; FOXRED2 (IntAct/BioGRID) [PMID 22119785]; GAA (BioGRID) [PMID 33961781]; GABRA1 (BioGRID) [PMID 36030824]; GARS1 (BioGRID) [PMID 22863883]; GSK3B (BioGRID) [PMID 30711629]; H2AX (IntAct/BioGRID) [PMID 20000738]; HADHB (BioGRID) [PMID 31536960]; HDAC1 (BioGRID) [PMID 35831314]; HDAC2 (BioGRID) [PMID 35831314]; HDAC5 (BioGRID) [PMID 21081666]; HDAC6 (BioGRID) [PMID 23703321].
GANAB interacts with HLA-B (IntAct) [PMID 17353931]; HLA-C (IntAct) [PMID 17353931]; HNRNPH1 (BioGRID) [PMID 26760575]; HNRNPK (BioGRID) [PMID 34133714]; HNRNPU (BioGRID) [PMID 35831314]; HSP90B1 (BioGRID) [PMID 22939629]; HSPA13 (BioGRID) [PMID 33957083]; HSPA5 (BioGRID) [PMID 33957083]; HSPA8 (IntAct/BioGRID) [PMID 28514442, 33961781]; HSPH1 (BioGRID) [PMID 35831314]; HUWE1 (BioGRID) [PMID 25147182]; HYOU1 (BioGRID) [PMID 22863883]; IDS (BioGRID) [PMID 33961781]; IGF1R (IntAct/BioGRID) [PMID 35384245]; IL12RB1 (BioGRID) [PMID 33961781]; INS (BioGRID) [PMID 32457219]; INSR (IntAct/BioGRID) [PMID 35384245]; INTS3 (BioGRID) [PMID 35831314]; IRF2BP2 (BioGRID) [PMID 22863883]; ISG15 (BioGRID) [PMID 16009940]; ITFG1 (BioGRID) [PMID 25437307]; IVNS1ABP (BioGRID) [PMID 35831314]; JUP (BioGRID) [PMID 22863883]; KCNK3 (IntAct) [PMID 36012204]; KDM6B (BioGRID) [PMID 30224337].
GANAB interacts with KIF14 (BioGRID) [PMID 31586073]; KLF16 (IntAct/BioGRID) [PMID 35140242]; KLF8 (IntAct/BioGRID) [PMID 35140242]; KPNA2 (BioGRID) [PMID 35831314]; KRT18 (BioGRID) [PMID 35831314]; LARP1 (BioGRID) [PMID 35831314]; LGALS3BP (IntAct/BioGRID) [PMID 26496610]; LGALS9 (BioGRID) [PMID 31995728]; LINC01554 (BioGRID) [PMID 30809309]; LMBR1L (BioGRID) [PMID 31073040]; LOXL2 (BioGRID) [PMID 31409639]; LRRC59 (BioGRID) [PMID 34079125]; LYZL1 (BioGRID) [PMID 33961781]; MAPK13 (IntAct) [PMID 19135240]; MAPK15 (IntAct/BioGRID) [PMID 32707033]; MAPK7 (BioGRID) [PMID 23428871]; MAPK8 (IntAct/BioGRID) [PMID 21988832]; MAPT (IntAct) [PMID 35063084]; MATR3 (BioGRID) [PMID 35831314]; MCC (IntAct) [PMID 17353931]; MCM2 (BioGRID) [PMID 25963833]; MCM4 (BioGRID) [PMID 35831314]; MCM6 (BioGRID) [PMID 35831314]; METTL14 (IntAct/BioGRID) [PMID 29507755]; METTL23 (BioGRID) [PMID 23349634].
GANAB interacts with MMGT1 (BioGRID) [PMID 27342126]; MOGS (BioGRID) [PMID 26344197]; MRPL9 (BioGRID) [PMID 26344197]; MSH6 (BioGRID) [PMID 22863883]; MSN (BioGRID) [PMID 35831314]; MTM1 (BioGRID) [PMID 28675297]; MTOR (BioGRID) [PMID 35831314]; MYC (IntAct/BioGRID) [PMID 17314511, 21150319]; MYLK4 (IntAct/BioGRID) [PMID 32707033]; MYO10 (BioGRID) [PMID 36861887]; NANOG (BioGRID) [PMID 26687479]; NAPA (IntAct) [PMID 28877994]; NAPG (IntAct) [PMID 28877994]; NARS1 (BioGRID) [PMID 22863883]; NASP (BioGRID) [PMID 35831314]; NCAPD2 (BioGRID) [PMID 35831314]; NCAPH (BioGRID) [PMID 35831314]; NCBP2 (IntAct) [PMID 32960270]; NEK7 (IntAct/BioGRID) [PMID 32707033]; NHLRC2 (BioGRID) [PMID 31594818]; NIN (BioGRID) [PMID 28718761]; NIPSNAP1 (IntAct/BioGRID) [PMID 26496610]; NIPSNAP2 (IntAct/BioGRID) [PMID 20562859, 31536960]; NOP56 (BioGRID) [PMID 34079125]; NPTN (BioGRID) [PMID 33961781].
GANAB interacts with NR2C2 (BioGRID) [PMID 30463901]; NTRK1 (BioGRID) [PMID 25921289]; OBSL1 (BioGRID) [PMID 24711643]; P4HB (BioGRID) [PMID 22939629]; PAFAH1B1 (BioGRID) [PMID 37689310]; PAK2 (IntAct) [PMID 17353931]; PCDH7 (BioGRID) [PMID 36762613]; PDE3A (BioGRID) [PMID 22863883]; PDIA4 (BioGRID) [PMID 34079125]; PHB1 (BioGRID) [PMID 27025967]; PHGDH (IntAct) [PMID 28877994]; PHOSPHO1 (IntAct/BioGRID) [PMID 28330616]; PI15 (BioGRID) [PMID 33961781]; PIAS1 (BioGRID) [PMID 34537242]; PINK1 (BioGRID) [PMID 31300519]; PLD3 (BioGRID) [PMID 35007762]; PLD4 (BioGRID) [PMID 35007762]; PLD6 (BioGRID) [PMID 35007762]; PLEKHA4 (BioGRID) [PMID 31091453]; PLEKHA7 (IntAct) [PMID 28877994]; PLOD2 (BioGRID) [PMID 22863883, 35831314]; PLS3 (BioGRID) [PMID 35831314]; POU5F1 (BioGRID) [PMID 26687479]; PPP2R1A (BioGRID) [PMID 35831314]; PPP6C (BioGRID) [PMID 27684187].
GANAB interacts with PRG2 (BioGRID) [PMID 33961781]; PRKAG2 (IntAct/BioGRID) [PMID 20562859]; PRKCSH (IntAct/BioGRID/HPRD) [PMID 10764837, 10929008, 22863883, 22939629]; PRKCZ (IntAct/BioGRID) [PMID 32707033]; PRKN (BioGRID) [PMID 35256949, 35509820]; PRMT5 (BioGRID) [PMID 35831314]; PRMT7 (IntAct/BioGRID) [PMID 26496610]; PRNP (IntAct/BioGRID) [PMID 29791485]; PRRC2A (BIND/IntAct/BioGRID/HPRD) [PMID 14667819]; PSMA3 (BioGRID) [PMID 22079093]; PSMA4 (BioGRID) [PMID 35831314]; PSMA5 (BioGRID) [PMID 35831314]; PSMA7 (BioGRID) [PMID 35831314]; PSMB7 (BioGRID) [PMID 35831314]; PSMC6 (BioGRID) [PMID 35831314]; PSMD6 (BioGRID) [PMID 35831314]; PSME1 (BioGRID) [PMID 35831314]; PTPN12 (BioGRID) [PMID 22863883]; PTPRC (BioGRID/HPRD) [PMID 9148925, 10921916, 11564800]; PTPRE (BioGRID) [PMID 27432908]; PTPRH (BioGRID) [PMID 28675297]; PTPRM (BioGRID) [PMID 28675297]; PTPRN (IntAct/BioGRID) [PMID 27432908, 27880917]; PTPRO (BioGRID) [PMID 27432908, 28675297]; PTPRU (BioGRID) [PMID 28675297].
GANAB interacts with PXMP2 (BioGRID) [PMID 34079125]; RAC2 (BioGRID) [PMID 31871319]; RAP1A (IntAct/BioGRID) [PMID 21988832]; RBX1 (BioGRID) [PMID 30349055]; RECQL4 (BioGRID) [PMID 29229926]; RHOA (BioGRID) [PMID 31871319]; RHOB (BioGRID) [PMID 31871319]; RHOBTB1 (BioGRID) [PMID 31871319]; RHOBTB2 (BioGRID) [PMID 31871319]; RHOC (BioGRID) [PMID 31871319]; RHOH (BioGRID) [PMID 31871319]; RHOJ (BioGRID) [PMID 31871319]; RHOQ (BioGRID) [PMID 31871319]; RHOU (BioGRID) [PMID 31871319]; RHOV (BioGRID) [PMID 31871319]; RMDN3 (BioGRID) [PMID 32877691]; RND1 (BioGRID) [PMID 31871319]; RND2 (BioGRID) [PMID 31871319]; RND3 (BioGRID) [PMID 31871319]; RNF4 (BioGRID) [PMID 29180619]; RPGRIP1L (IntAct/BioGRID) [PMID 26638075]; RPN1 (IntAct) [PMID 28877994]; RPRD1B (IntAct) [PMID 28877994]; RPSA (IntAct) [PMID 28877994]; RRBP1 (IntAct) [PMID 28877994].
GANAB interacts with RSPRY1 (IntAct) [PMID 28877994]; RTN4R (BioGRID) [PMID 33961781]; RUFY3 (IntAct/BioGRID) [PMID 28514442]; SAFB (IntAct) [PMID 28877994]; SAMHD1 (BioGRID) [PMID 22863883]; SAR1B (BioGRID) [PMID 35271311]; SDC3 (BioGRID) [PMID 28675297]; SDC4 (IntAct) [PMID 28877994]; SDHA (IntAct/BioGRID) [PMID 29128334]; SEC13 (IntAct) [PMID 28877994]; SEC23A (IntAct) [PMID 28877994]; SEC23B (IntAct) [PMID 28877994]; SEC24C (IntAct) [PMID 28877994]; SEC61B (BioGRID) [PMID 34079125]; SEH1L (IntAct) [PMID 28877994]; SEMA7A (IntAct) [PMID 28877994]; SENP3 (BioGRID) [PMID 26511642]; SEPHS1 (IntAct) [PMID 28877994]; SEPTIN2 (IntAct) [PMID 28877994]; SEPTIN7 (IntAct) [PMID 28877994]; SERPINE1 (IntAct/BioGRID) [PMID 30833792]; SERPINH1 (IntAct) [PMID 28877994]; SET (IntAct) [PMID 28877994]; SETD1A (IntAct) [PMID 28877994]; SF1 (IntAct) [PMID 28877994].
GANAB interacts with SFPQ (IntAct) [PMID 28877994]; SGF29 (IntAct) [PMID 28877994]; SGK1 (IntAct) [PMID 17353931]; SGTA (IntAct) [PMID 28877994]; SH3GL1 (IntAct/BioGRID) [PMID 28877994, 35831314]; SH3KBP1 (IntAct) [PMID 28877994]; SHKBP1 (IntAct) [PMID 28877994]; SIPA1L3 (IntAct) [PMID 28877994]; SIRT7 (BioGRID) [PMID 22586326]; SLBP (IntAct) [PMID 28877994]; SLC16A11 (IntAct) [PMID 28666119]; SLC25A1 (BioGRID) [PMID 27684187]; SMC1A (BioGRID) [PMID 35831314]; SMC4 (BioGRID) [PMID 35831314]; SMN1 (IntAct) [PMID 28877994]; SMN2 (IntAct) [PMID 28877994]; SMTN (IntAct) [PMID 28877994]; SNRNP70 (IntAct) [PMID 28877994]; SNW1 (IntAct) [PMID 28877994]; SNX9 (IntAct) [PMID 28877994]; SOAT1 (IntAct/BioGRID) [PMID 29128334]; SOD1 (IntAct/BioGRID) [PMID 29128334]; SORBS1 (IntAct) [PMID 28877994]; SORBS2 (IntAct) [PMID 28877994]; SPINT1 (IntAct) [PMID 28877994].
GANAB interacts with SPTAN1 (IntAct) [PMID 28877994]; SPTBN1 (IntAct) [PMID 28877994]; SQSTM1 (IntAct) [PMID 28877994]; SRC (IntAct) [PMID 28877994]; SRPK1 (BioGRID) [PMID 35831314]; SRRM2 (IntAct) [PMID 28877994]; SRRT (IntAct) [PMID 28877994]; SSR1 (IntAct) [PMID 28877994]; STAU1 (BioGRID) [PMID 30948266]; STK24 (BioGRID) [PMID 35831314]; STOML2 (IntAct) [PMID 28877994]; STON2 (IntAct) [PMID 28877994]; SUPT5H (BioGRID) [PMID 22863883]; SWAP70 (BioGRID) [PMID 22863883]; SYNE3 (BioGRID) [PMID 34079125]; TAB1 (IntAct/BioGRID) [PMID 28514442]; TCP1 (IntAct/BioGRID) [PMID 28514442, 33961781]; TCTN1 (IntAct/BioGRID) [PMID 26638075]; TCTN3 (IntAct/BioGRID) [PMID 26638075]; TERF1 (BioGRID) [PMID 20811636]; TERF2 (BioGRID) [PMID 20811636]; TFE3 (IntAct) [PMID 17353931]; TFRC (BioGRID) [PMID 34709727]; TGFB1 (BioGRID) [PMID 27684187]; TGOLN2 (BioGRID) [PMID 35696571].
GANAB interacts with TIMP2 (IntAct) [PMID 17353931]; TIPARP (BioGRID) [PMID 35439318]; TLE2 (BioGRID) [PMID 37689310]; TMEM106B (BioGRID) [PMID 33545068]; TMPO (BioGRID) [PMID 28902428]; TMPRSS2 (BioGRID) [PMID 34709727]; TNFRSF10D (IntAct) [PMID 17353931]; TNS3 (BioGRID) [PMID 22863883]; TOMM40 (BioGRID) [PMID 31536960]; TP53 (BioGRID) [PMID 32807901]; TRAF6 (IntAct/BioGRID) [PMID 17353931]; TRIM33 (BioGRID) [PMID 36261009]; TRIM47 (BioGRID) [PMID 22863883]; TRIM67 (BioGRID) [PMID 36215168]; TRMT1 (BioGRID) [PMID 22863883]; TUBG1 (IntAct/BioGRID) [PMID 26496610]; U2AF2 (BioGRID) [PMID 26641092]; UBA5 (IntAct/BioGRID) [PMID 20562859]; UBAC1 (IntAct/BioGRID) [PMID 28514442, 33961781]; UFL1 (BioGRID) [PMID 32807901]; UQCRC2 (BioGRID) [PMID 26344197]; USO1 (BioGRID) [PMID 35831314]; VAPA (BioGRID) [PMID 34079125]; VCAM1 (IntAct) [PMID 22623428]; VDAC1 (IntAct) [PMID 17353931].
GANAB interacts with VDAC2 (BioGRID) [PMID 31536960]; VDAC3 (BioGRID) [PMID 31536960]; VIRMA (BioGRID) [PMID 29507755]; VPS53 (BioGRID) [PMID 35831314]; WARS1 (BioGRID) [PMID 35831314]; WWOX (BioGRID) [PMID 30619736]; XRCC5 (BioGRID) [PMID 22863883]; XRCC6 (BioGRID) [PMID 22863883]; ZDHHC5 (IntAct) [PMID 31402609]; ZNF598 (BioGRID) [PMID 28685749]; ZNF703 (IntAct/BioGRID) [PMID 28514442, 33961781]; ZRANB1 (BioGRID) [PMID 35944360].
GANAB is in a complex with PRKCSH (IntAct) [PMID 10929008, 14681455].